Organism: Homo sapiens
Source: ChEA3 tissue library, lymphatic
Content: genes co-expressed with the factor in samples of this tissue

Co-expressed genes (300):
ZNF268 ZNF674 ZNF221 ZNF544 PPP5D1P ZNF573 TMEM78 ZKSCAN3 ZNF527 KRABD5 ZNF141 ZNF566 XKR9 ZNF546 PCDHGA8 WDR93 ZNF708 GPALPP1 ZNF396 ZNF626 ZNF568 RP11-12J10.3 ZNF660 ZNF880 ZNF726
FBXL2 CACNG8 CYP20A1 CDC40 ZNF793 OR13I1P ESCO1 ZNF765 RP11-346I3.2 CFAP97D1 SLC28A2 ZNF585A PCDHGA5 NANOG AC016712.1 SRFBP1 SLC24A2 ZNF100 ZSCAN12 ZNF66 NMNAT1 C9orf85 TYW5 ZNF233 PDE6A
MORN1 NME6 ACTR3C ZNF493 UVRAG RP11-805L22.2 C17orf75 SVOP CENPC VPS26AP1 ZNF551 CTD-2245F17.3 ZNF492 EFCAB11 ZNF737 PCDHGA6 HSP90AB7P RHD ZNF774 RP11-503N18.5 PCDHA9 RP11-449H3.3 ZNF329 ZNF441 RAD9B
ZNF260 RAD51B NOS1 MTFMT SP110 ZNF28 ZNF567 ZNF701 SANBR TMEM192 CCDC141 ANKRD62 RP11-307A17.2 HMGB1P8 ZNF714 TCEANC2 ZNF506 IAPP NCOR1 LRRC57 KB-1980E6.2 PSMD10P2 MEIOC PAAF1 NCOA3
POLK TRIM72 RP11-102M11.1 CYP4F8 MARCKSL1P2 DIRAS2 CRPPA ZNF407 VTI1A RP11-44D5.1 DISP2 UQCRHL KRT18P57 ZNF253 PABPC1P11 ZNF43 CCDC158 ZNF321P MEF2C FRRS1L ORC4 ZNF557 GS1-124K5.2 SLC60A2 MS4A10
RP11-586D19.1 WDR17 MED28 AC005281.1 HTN3 FAM221A MTND1P10 ZNF234 C4orf36 RPS20P22 ITSN2 SLC3A1 PLA2G4D ZNF283 ZNF430 CCDC90B RPS6P20 ZNF836 TNFRSF10A L2HGDH ZNF776 ZDHHC24 ZNF619 FOXL2NB YWHAQP5
ODCP FRG1HP PCDHA10 BSND POLH ZNF669 MIS18BP1 RP11-270M14.1 STKLD1 RP13-93L13.2 DDX50P1 ZNF826P ZNF285 NSUN4 POU5F1B SPINK9 MPV17L MEAK7 SHOC2 GPR82 ICE2 SMG1P1 MRPS17P1 SAG PLA2G2C
RP1-34L19.1 RYKP1 DDX52 ZNF791 CA6 INPP5B MYCBP2 GMEB1 ZNF525 PPIAL4G RPL13AP6 C2CD3 LINC02898 SLC35E3 SLCO1A2 SRBD1 ZNF121 RP11-454F8.2 RP11-44M6.3 TPMTP2 RFT1 ZNF852 ZNF606 WNT2B P2RX5-TAX1BP3
IARS2P1 DENND2C SPDYE3 ARHGAP42P4 NEMF AC010886.2 KIN GNL3L ANKRD44 ZNF7 ZNF559-ZNF177 ACBD7 RP11-809N15.3 SHISAL2A PUS7L POU6F2 ZNF33A TMEM68 RPS3AP29 MKRN9P UBXN2A GIN1 AC012454.4 MRLN ZNF490
ZNF114 CYSLTR1 ADAMTSL3 ZNF417 RP11-624J6.2 ZNF616 ZNF578 TEX9 SP100 DNAJC16 LRRD1 OR7E94P RP11-10O17.1 TTN AP002381.2 ABC7-42404400C24.1 SMAD2 RP11-231P20.2 DMAC2L AC141586.5 CCDC91 ADAM28 HAP1 CFAP107 SNTN
PPHLN1 RP11-473P24.2 TMEM130 AK9 VWA5B1 RP11-111M22.2 RPL21P5 ZNF484 RP11-99A14.1 PPIP5K2 KCNA7 FBXO22 RHBG RP11-365F18.3 ZNF585B OPA3 BLOC1S6 PRLHR EFCAB5 METTL21A TMEM154 PFN1P2 TSSC2 TSPAN10 PDE12
CYB5R5 PGBD2 TIAM2 QRSL1 TRIM38 AIPL1 LRTOMT RP11-362F19.2 RP11-16E23.4 SHPRH DCDC2B SPDYE10 PGBD4 RGPD5 RP11-722G7.1 TMPRSS11BNL BCAS4 CCDC32 TTC34 MED15P9 ALG11 ITPR1 MED17 AP000769.1 CMB9-22P13.1

Transcription factor: ZNF790 (zinc finger protein 790)
